Organism: Homo sapiens
Source: DSigDB
Evidence: text mining of abstracts

Genes named with it (7):
- KLK8 (kallikrein related peptidase 8): PMID 21394111, 20572921, 24107682, 23546840, 20387465, 20387465
- IGKV2D-29 (immunoglobulin kappa variable 2D-29): PMID 21262860, 24510716, 23679925, 22961480, 19920844, 22081230
- IL10 (interleukin 10): PMID 21270122, 21531822, 23922379, 20039304, 22116830
- SLC29A1 (solute carrier family 29 member 1 (Augustine blood group)): PMID 20399865, 20374215, 20035027, 22670848, 23091396
- ADA (adenosine deaminase): PMID 21138280, 21138280, 21599604, 22100704, 21063110
- ATP8A2 (ATPase phospholipid transporting 8A2): PMID 21643997, 22409771, 22423040, 22504862, 22335456, 22704890
- REG3A (regenerating family member 3 alpha): PMID 20399865, 23830401, 22178188, 20601097, 21063110, 23271562

Compound: Nebularine
